# MP:0001533 abnormal skeleton physiology

Organism: Mus musculus
Source: Enrichr library MGI Mammalian Phenotype 2017
Set type: genes associated with a phenotype

Genes (33):
Adipoq, Apoe, Cd47, Cnmd, Col12a1, Col2a1, Csf1r, Ctsk, Enpp1, Esr1, Frzb, Fzd9, Glg1, Gsk3b, Gsn, Il10, Inpp5d, Khdrbs1, Mepe, Mir140, Mmp14, Ncor2, Nr1h2, P2rx7, Pcolce,
Ccn3, Sh3bp2, Smad3, Sparc, Terc, Tnfrsf11a, Tnfrsf11b, Zmpste24
